Gene set: lateral line nerve development (GO:0048892)
Species: Danio rerio
Database: FishEnrichr library GO Biological Process GeneRIF
Set type: genes linked to the term through PubMed papers that mention both

Genes (13):
mif, 192346, klf7a, kcnn1b, cdkn1bb, lbx2, prnpa, sox2, neurod1, gle1, wnk1b, trpv1, klf6a
